# tRNA (uracil(54)-C5)-methyltransferase activity, S-adenosyl methionine-dependent

Organism: Danio rerio
Source: Gene Ontology annotations
Aspect: molecular function
Evidence codes: IEA electronic annotation; ISS sequence or structural similarity

Catalysis of the reaction: S-adenosyl-L-methionine + uridine54 in tRNA = 5-methyluridine54 in tRNA + H+ + S-adenosyl-L-homocysteine.

Genes annotated directly (1):
- trmt2b (tRNA methyltransferase 2B): enables, IEA; ISS

Identifier: GO:0030697
Synonyms: S-adenosyl methionine-dependent tRNA (m5U54) methyltransferase activity; S-adenosylmethionine-dependent tRNA (m5U54) methyltransferase activity; tRNA (uracil(54)-C(5))-methyltransferase activity, S-adenosyl methionine-dependent
Parent terms: is a S-adenosylmethionine-dependent methyltransferase activity; is a tRNA (uridine) methyltransferase activity
